Gene list: fatty acid derivative biosynthetic process
Species: Homo sapiens
Database: Harmonizome dataset GO Biological Process Annotations 2025
Description: The chemical reactions and pathways resulting in the formation of fatty acid derivative. (Gene Ontology, GO_1901570)
Link: http://amigo.geneontology.org/amigo/term/GO:1901570
Set type: biological process
Association: gene-biological process associations from curated gene annotations
Measurement: association by literature curation

Genes (27):
FASN, PPT1, GCDH, PPT2, GGT5, GGTLC2, CBR4, HMGCS2, MYCBP2, ACACA, ALOX5, HMGCLL1, AWAT1, HMGCL, GGTA1, GGT6, AWAT2, GGT1, ACSS3, GGTLC3, GGTLC1, GGT7, SLC27A2, FAR1, HTD2,
FAR2, AACS
